# D-aspartate transmembrane transporter activity (GO:0140010)

Organism: Homo sapiens
Source: miEAA, GO Annotations indirect mature

microRNAs (33):
hsa-miR-1237-3p hsa-miR-1248 hsa-miR-1255a hsa-miR-1255b-5p hsa-miR-186-5p hsa-miR-204-5p hsa-miR-211-5p hsa-miR-2113 hsa-miR-335-5p hsa-miR-4287 hsa-miR-4469 hsa-miR-4641 hsa-miR-4659a-3p hsa-miR-4659b-3p hsa-miR-4685-3p hsa-miR-4713-5p hsa-miR-500a-5p hsa-miR-5010-3p hsa-miR-5586-5p hsa-miR-629-3p hsa-miR-6512-3p hsa-miR-652-5p hsa-miR-6720-5p hsa-miR-6744-5p hsa-miR-6832-3p
hsa-miR-6835-3p hsa-miR-6849-3p hsa-miR-6867-3p hsa-miR-6868-3p hsa-miR-6875-3p hsa-miR-7113-3p hsa-miR-758-3p hsa-miR-96-5p
